SEPIAPTERIN
Homo sapiens, Probes & Drugs

Targets (15):
- CASP7 (caspase 7): biochemical pActivity 4.9
- CASP1 (caspase 1): biochemical pActivity 4.8
- CYP3A4 (cytochrome P450 family 3 subfamily A member 4): biochemical pActivity 6.5
- HIF1A (hypoxia inducible factor 1 subunit alpha): biochemical pActivity 5.0
- GNAI1 (G protein subunit alpha i1): biochemical pActivity 4.4
- MAPT (microtubule associated protein tau): biochemical pActivity 4.4
- PAH (phenylalanine hydroxylase): binding agent
- CHRM1 (cholinergic receptor muscarinic 1): biochemical pActivity 5.05
- KDM4E (lysine demethylase 4E): biochemical pActivity 4.55
- RGS12 (regulator of G protein signaling 12): biochemical pActivity 4.4
- MEN1 (menin 1): biochemical pActivity 4.8
- KMT2A (lysine methyltransferase 2A): biochemical pActivity 4.8
- BLM (BLM RecQ like helicase): biochemical pActivity 8.66
- HSD17B10 (hydroxysteroid 17-beta dehydrogenase 10): biochemical pActivity 4.5
- LMNA (lamin A/C): biochemical pActivity 5.2
